# MX-1122

Organism: Homo sapiens
Source: Probes & Drugs

Targets (4):
- CASP7 (caspase 7): biochemical pActivity 8.0
- CASP3 (caspase 3): biochemical pActivity 7.6
- CASP9 (caspase 9): biochemical pActivity 8.05
- CASP8 (caspase 8): biochemical pActivity 8.22
